Organism: Danio rerio
Source: Gene Ontology annotations
Aspect: biological process
Evidence codes: IBA biological aspect of ancestor

Genes annotated directly (1):
- ubxn2a (UBX domain protein 2A): involved in, IBA

GO term: negative regulation of ERAD pathway
Any process that stops, prevents or reduces the frequency, rate or extent of ERAD pathway.
Identifier: GO:1904293
Synonyms: down regulation of endoplasmic reticulum-associated degradation; down regulation of ERAD pathway; down-regulation of endoplasmic reticulum-associated degradation; down-regulation of ERAD pathway; downregulation of endoplasmic reticulum-associated degradation; downregulation of ERAD pathway
Parent terms: is a negative regulation of proteasomal protein catabolic process; is a negative regulation of response to endoplasmic reticulum stress; is a regulation of ERAD pathway
Regulates: negatively regulates ERAD pathway
